Organism: Mus musculus
Source: Gene Ontology annotations
Aspect: biological process
Evidence codes: IEA electronic annotation; ISO sequence orthology

Genes annotated directly (1):
- Numa1 (nuclear mitotic apparatus protein 1): involved in, IEA; ISO

GO term: positive regulation of mitotic spindle elongation
Any process that activates or increases the frequency, rate or extent of mitotic spindle elongation.
Identifier: GO:1902846
Synonyms: positive regulation of spindle elongation during mitosis; up regulation of mitotic spindle elongation; up regulation of spindle elongation during mitosis; up-regulation of mitotic spindle elongation; up-regulation of spindle elongation during mitosis; upregulation of mitotic spindle elongation
Parent terms: is a regulation of mitotic spindle elongation; is a positive regulation of mitotic sister chromatid segregation
Regulates: positively regulates mitotic spindle elongation
